# ID3 human tf ARCHS4 coexpression

Organism: Homo sapiens
Source: Enrichr library ARCHS4 TFs Coexp
Set type: genes whose expression correlates most with the named gene across public RNA-seq samples
Resource: http://amp.pharm.mssm.edu/archs4

Genes (299):
RPL35A, TNFRSF10B, RPL39L, CHST3, CDC123, CDCA2, EPHB4, ISYNA1, SLC2A1, SLCO2A1, TMEM258, PIMREG, TAX1BP3, TCF7L1, CTNNA1, TNFRSF12A, SNRPF, FERMT2, SEPTIN2, TCEAL9, SNRPD1, CCT6A, NOP10, PHGDH, AKAP17BP,
LAMC1, SPO11, TCF3, RASIP1, ST6GALNAC5, MRPL13, GNG5, ARMCX2, TSPAN4, NT5DC2, SIVA1, ANAPC11, MRPL20, RAMP2, FGFR2, TIMM8B, NAT14, NFATC4, TIMM13, RRAS2, PCOLCE, BSG, SNRPD2, TGIF1, TMEM97,
PRRX2, SDK2, WLS, TP53I3, GULP1, CHPF, SOD1, COL4A6, SNRPC, P3H4, RAD51AP2, HEY1, P3H3, TOMM7, CAVIN1, EIF5A, CKS1B, SMAD7, RP4-613B23.5, RPL36, PXDN, PRPS1, RTRAF, ZIC5, NDUFS5,
GCSH, TBX2, NME2, PLS3, RPS19, POLR2L, EXTL2, MANF, KAZALD1, ADGRL2, LGR4, ECSCR, PPIB, SAE1, SAMD11, OPRK1, BAMBI, RPL37, GALNT2, ZIC2, LAMB1, TXNDC17, NUTF2, GAPDH, CKS2,
TPI1, MIS18A, SSB, CCT4, SLIRP, SSBP1, TMA7, OIP5, DIPK2A, OSTC, SEC13, MRPL11, TBCA, SYDE1, CCN2, PSMB6, FKBP10, LSM3, GJA1, CRYAB, RPL35, CCNG1, PSMA4, RCN1, MGST1,
EFNB2, RASL11B, PGAM1, SNRPD3, CNIH4, HMGA2, GBX2, BCAR1, TUBB6, CALU, ERVMER34-1, GPX8, LSM4, HSPE1, NDUFA11, HTR2C, NECTIN3, RAI14, FGFR1, CACHD1, SEPHS1, OLFM3, AMOTL2, BANF1, DHFR,
SLC39A1, NPM1, S100A13, CCT5, LRRC42, SNRPE, PPIC, COX6A1, MDK, MAD2L1, PDAP1, RHOB, SINHCAF, SLC16A1, PRDX4, MYL6, RPL37A, CD276, LHCGR, HES1, LDHB, INCA1, RP11-486M3.3, MFAP2, NAB2,
MID1, MRPL51, FZD7, SHC1, YAP1, SNRPB, MYH10, CCT3, LHFPL6, TOMM5, RNASEH2A, RAN, TEAD3, C11orf58, WWC2, TRAF4, NR2F6, ALDH7A1, ABL1, IGF2BP1, NHP2, IGFBP7, PTMA, RAB13, LRRC52,
SPARC, RPS28, SYCP1, POMP, BEX3, NTHL1, SERPINH1, LAPTM4A, ATOH8, POLR2F, USP44, PTBP1, NDUFB4, ADH5, STOML2, GGH, GMNN, RBPMS2, LZTS2, UQCRC1, PAICS, SMAD6, RP11-674I16.1, PDIA6, PRMT1,
CDC25A, PSMB5, VASN, AJUBA, SULT1C4, COA4, LIN28A, TEAD2, PLOD1, CCT2, SFRP2, ITGB5, TRIP6, RPL41, AURKB, H2AZ1, BCL2L12, LAMB2, MRPL14, CENPN, PLTP, TPBG, KIRREL1, GINS2, UQCRH,
PRDX6, FSTL1, SARNP, SEMA6A, C14orf39, ROMO1, PRDX1, AHCY, PHB1, FZD2, SEPTIN10, CCT7, TSPAN6, CDH2, CNN3, RPS10, PYCR1, TMEM14C, MTFP1, RAB34, SEM1, UQCR10, CCN1, WNT8B, ERH,
PPIA, KNOP1, PDLIM7, RPL22L1, ATP5MF, MALSU1, SPDL1, PRTG, SOX2, RHOC, VRTN, TRMT112, ITM2A, AMTN, HSPD1, SCARF2, SNRPG, FRZB, NME1, GJA4, RPS7, CKAP4, POLR3G, PAWR
